Organism: Homo sapiens
Source: ChEA3 tissue library, circulatory
Content: genes co-expressed with the factor in samples of this tissue

Co-expressed genes (300):
SAG, FAM221A, ZNF891, KIR3DX1, MCF2L2, FAM227A, CATSPER2, ZNF382, ZNF506, HLA-DQA1, C5AR2, SLC14A2, ZNF793, ZNF431, ZNF527, SLC27A5, RP11-307A17.2, CCDC30, ZNF566, PIAS2, SLC35E3, DMAC2L, ZNF774, SRGAP3, ZNF493,
AP4S1, PDE6A, TRMT9B, PTBP2, NANOG, SUZ12P1, MGAT4C, C15orf40, C4orf36, ZNF556, ZNF674, ZNF844, RPS6KA5, MDM4, METTL21A, ADCY2, WFDC1, INO80D, ZNF611, ZNF546, CDKL5, GABPB2, SFXN2, GLB1L3, ARIH1,
ZNF665, TMEM236, SPN, NPFFR1, ZNF37BP, CTC-281F24.3, CHRNA7, KLHL33, GTF2IRD2, SACK1F, KIF6, SPIB, OPRD1, ZNF568, ATXN3, CTCFL, PRDM7, C2orf81, SCAND2P, ZNF529, ASPA, PCDHA4, ZNF440, GREB1, ASB3,
CYB5R5, ZBTB25, SLC71A3P, GPR155, ZBTB20, CYP4F8, WDR31, KRABD5, PLXDC1, TCF23, PGBD4, TRIM73, CA5B, TYW5, SH2D3A, CSMD3, HINFP, HCAR1, MTO1, IYD, ZNF8, TMEM116, KLRD1, TOGARAM2, ZNF224,
RGMA, GPLD1, TCEANC2, C3orf62, CTD-2311M21.2, KCNJ5, MMS22L, FBXO48, CFAP92, RP11-33B1.1, ZFP82, UGT1A1, BBIP1, AGO3, ZNF273, ZNF708, NIBAN3, HELB, ZNF101, HYCC2, RP5-1000K24.2, FRRS1L, TNRC6B, KIN, LCLAT1,
C12orf76, ZNF347, MYCBPAP, PLEKHA5, DLEU1, LRRC74B, SSTR2, SLC35A3, WHAMMP3, TTC39B, INTS6, ZNF660, KANSL1L, UNC13C, ADGRF1, DISP2, CHRM5, CTD-2554C21.2, GADL1, ZNF713, CROCCP3, EFCAB6, THAP6, TCEANC, SEC14L5,
ZNF562, ACSBG1, RHD, RP11-111M22.2, FBXL20, KCNV1, PAPOLG, ZDHHC15, KCNA7, L2HGDH, ZNF345, MRPL42, SLC25A16, CATSPERG, ZNF788P, GPR83, ZNF829, GRAMD4P3, ZC3H12D, RP11-455G16.1, ZNF791, ZNF667, ARL17B, THAP5, RP11-386I23.1,
ZNF483, LCN15, SSBP2, MUC20, LYRM7, SERPINA10, ACSM2B, GYG2P1, MTRFR, POU5F2, ZNF826P, N4BP2L2, SEC14L6, C4BPB, SPATA6L, STK3, CD38, RAB21, SLC24A4, C2orf92, ZNF154, ZNF652, FBXO27, RP11-153M7.3, RP11-226E21.4,
CCDC7, OPRM1, KLF8, TEX9, ZNF7, SLC30A2, OLA1P3, RASEF, CNTNAP2, GTF2IP7, TUT4, ZNF445, ZKSCAN3, ZNF587, PTGR2, CCDC125, ZNF264, LRRTM2, ZC3H11D, PHC3, SLFN12L, ZNF430, RC3H1, CFAP221, GPR85,
SCIN, ZNF554, NCOA1, GALR1, TRMT10B, AL023806.1, GPR82, CA5A, FTO, ABHD12B, SLC4A5, ANKRD20A19P, ZNF714, ZNF675, ZNF141, ZNF385D, CARF, HYKK, CTD-2026D20.3, CFAP97D1, ZNF555, CAPS, ODF2L, LHFPL5, ATXN7,
UBN2, SGK3, MAGI2, SYT15, USP49, AC073333.1, ANXA13, TMEM67, DNAL1, TRAPPC3L, CCDC66, EYS, B3GAT1, UBE3D, ZNF91, RNASEH2B, ZFP14, TMEM213, PATL2, RP11-169L17.3, BDH1, PCBD2, DDHD1, REL, STARD9,
XKR4, ZNF570, AC009060.1, KIAA0825, MAP3K13, RRN3P1, FAM47E, GARNL3, INPP5B, MAPKAPK5, ARHGAP15, ZNF875, ALG10B, HSPBAP1, IL15, MRPS17P1, SFT2D2, ALG13, ZNF548, RORA, HACE1, ZNF680, SPRYD4, CLEC7A, ZNF814

Transcription factor: ZNF383 (zinc finger protein 383)
